Phenotype: dendritic tree
Species: Drosophila melanogaster
Database: FlyBase phenotype annotations (phenotypic class, or the anatomical structure affected)
Description: The arborization of dendrites, defined by the number, position, branching structure, density and stratification of its branches. Dense body. Synaptic ribbon at neuromuscular junction.
Identifier: FBbt:00005111
Synonyms: dendritic arbor
Parent terms: is a cell component; part of dendrite

Genes whose perturbation gives this phenotype (41):
- dgt6 (dim gamma-tubulin 6): dgt6<19A> (larval stage) PMID:38587100
- kn (knot): kn<KN4> (somatic clone) PMID:17825045
- Rab1 (Rab1): Rab1<e01287> (prepupal stage P1, somatic clone) PMID:29769219; Rab1<e01287> (pupal stage, somatic clone) PMID:29769219
- Kat60 (Katanin 60): Kat60<17A> PMID:24550114
- Sar1 (Secretion-associated Ras-related 1): Sar1<11-3-63> (prepupal stage P1, somatic clone) PMID:29769219; Sar1<11-3-63> (pupal stage, somatic clone) PMID:29769219
- Rnb (R and B): Rnb<f04616> (adult stage) PMID:28592698; Rnb<f05400> (adult stage) PMID:28592698
- Yip1d1 (Yip1 domain-containing 1): Yip1d1<1-21> (somatic clone, wandering third instar larval stage) PMID:29769219; Yip1d1<1-21> (pupal stage, somatic clone) PMID:29769219; Yip1d1<2-20> (pupal stage, somatic clone) PMID:29769219; 1 more
- Dhc64C (Dynein heavy chain 64C): Dhc64C<4-19> (larval stage) PMID:11056531
- AP-1-2beta (Adaptor Protein complex 1/2, beta subunit): AP-1-2β<Δ1> (pupal stage P5, somatic clone) PMID:30142146
- Fmr1 (Fragile X messenger ribonucleoprotein 1): Fmr1<Δ50M> (adult stage) PMID:25804740
- Lis-1 (Lissencephaly-1): Lis-1<G10.14> (larval stage) PMID:11056531
- AP-2mu (Adaptor Protein complex 2, mu subunit): AP-2μ<NN20> (pupal stage P5, somatic clone) PMID:30142146
- Imp (IGF-II mRNA-binding protein): Imp<8> (somatic clone, third instar larval stage) PMID:24290980
- Grip71 (Grip71): Grip71<120> (larval stage) PMID:38587100
- futsch (futsch): futsch<K68> (larval stage) PMID:29122984
- fne (found in neurons): fne<KOZ40> (cell autonomous, larval stage) PMID:33370772; fne<KOZ40> (prepupal stage) PMID:33370772
- shrb (shrub): shrb<G5> (P-stage, somatic clone) PMID:25158855
- Sec71 (Secretory 71): Sec71<Ex11> (prepupal stage, somatic clone) PMID:28420712
- AP-2alpha (Adaptor Protein complex 2, alpha subunit): AP-2α<3> (pupal stage P5, somatic clone) PMID:30142146; AP-2α<3> (prepupal stage P1, somatic clone) PMID:30142146
- FoxP (Forkhead box P): FoxP<del> (third instar larval stage) PMID:30753188
- prd1 (pruning defect 1): prd1<M56> (prepupal stage P1, somatic clone) PMID:30142146; prd1<PS1> (pupal stage P5, somatic clone) PMID:30142146
- dgt5 (dim gamma-tubulin 5): dgt5<LE10> (larval stage, somatic clone) PMID:38587100
- ttv (tout-velu): ttv<63> (cell non-autonomous, third instar larval stage) PMID:28874572
- pnr (pannier): pnr<VX6> (somatic clone, third instar larval stage) PMID:24290980
- lola (longitudinals lacking): lola<c46> (somatic clone, third instar larval stage) PMID:24290980
- Nrg (Neuroglian): Nrg<l4> (P-stage, somatic clone) PMID:25158855
- Dscam1 (Down syndrome cell adhesion molecule 1): Dscam1<21> (decreased number, embryonic stage) PMID:39349058; Dscam1<unspecified> (somatic clone) PMID:16474389
- mora (morgana): mora<2> PMID:24643112
- rictor (rapamycin-insensitive companion of Tor): rictor<Δ2> PMID:24643112
- Syx7 (Syntaxin 7): Syx7<1> (P-stage, somatic clone) PMID:25158855
- Ret (Ret oncogene): Ret<ko> (third instar larval stage) PMID:30157422
- Ptp69D (Protein tyrosine phosphatase 69D): Ptp69D<CRISPR.14> (somatic clone, third instar larval stage) PMID:28874572; Ptp69D<CRISPR.10> (somatic clone, third instar larval stage) PMID:28874572
- Vps28 (Vacuolar protein sorting 28): Vps28<B9> (P-stage, somatic clone) PMID:25158855
- Rab5 (Rab5): Rab5<2> (P-stage, somatic clone) PMID:25158855
- ena (enabled): ena<46> PMID:16003769
- mav (maverick): mav<ko> (third instar larval stage) PMID:30157422
- cv-c (crossveinless c): cv-c<1260> (embryonic stage) PMID:20384791
- unc-104 (uncoordinated-104): unc-104<170> (pupal stage P5, somatic clone) PMID:30142146
- alphaTub84B (alpha-Tubulin at 84B): αTub84B<K40R.J> (larval stage, progressive) PMID:29122984; αTub84B<K40A> (larval stage, progressive) PMID:29122984
- acj6 (abnormal chemosensory jump 6): acj6<6> (larval stage) PMID:10804181
- Yif1 (Yip1-interacting factor 1): Yif1<10-46> (somatic clone, wandering third instar larval stage) PMID:29769219; Yif1<10-46> (pupal stage, somatic clone) PMID:29769219
